Organism: Homo sapiens
Source: Harmonizome dataset HPO Gene-Disease Associations
Set type: phenotype
Association: gene-phenotype associations by mapping disease genes to disease phenotypes
Measurement: association by data aggregation

Genes (190):
ABCA1 ABCC6 ADA2 ADAR AIPL1 ALAD ALDH3A2 ALS2 ANOS1 AP1S2 APOA1 ARG1 ARHGAP31 ARX ATP1A2 ATP1A3 ATP8A2 ATRX AUH B3GALNT2 C4A CA8 CACNA1A CBS CCT5
CDKL5 CEP290 CHD7 CLPP COL4A1 COL4A2 CPT1A CRB1 CRX CTC1 CTLA4 DNASE1L3 DOCK6 DOCK8 DUSP6 EMX2 EOGT ERLIN2 EXT1 EXT2 FEZF1 FGF17 FGF8 FGFR1 FKRP
FKTN FLRT3 FOXG1 FUCA1 GABRD GBE1 GCDH GDF3 GDF6 GJA1 GJB1 GJB2 GJB6 GMPPB GNAQ GUCY1A1 GUCY2D HARS2 HESX1 HLA-B HLA-DPB1 HMBS HPRT1 HS6ST1 HSD17B4
IDUA IFIH1 IKBKG IL10 IL12RB2 IL17RD IL23R IMPDH1 IQCB1 KCNAB2 KCNJ13 KISS1R L1CAM LAMB2 LARGE1 LARS2 LCA5 LRAT MECP2 MEFV MEOX1 MLH1 MMUT MSH2 MSH6
MT-ATP8 MT-CO1 MT-CO2 MT-CO3 MT-ND1 MT-ND4 MT-ND5 MT-ND6 MT-TF MT-TH MT-TL1 MT-TQ MT-TS1 MT-TS2 MT-TW NAGA NMNAT1 NOD2 NOTCH1 NOTCH3 NSMF NTNG1 OPA3 OTX2 PAH
PDGFRB PEX7 PHYH PMS2 PNPLA6 POLG POMGNT1 POMT1 POMT2 PQBP1 PRDM16 PRF1 PRNP PROK2 PROKR2 PRPS1 PRRT2 PRTN3 PTEN PTPN22 RASA1 RBPJ RD3 RDH12 RNASEH2A
RNASEH2B RNASEH2C RNF216 RPE65 RPGRIP1 RRM2B SAMHD1 SCN1A SEMA3A SHH SIX3 SKI SLC12A6 SLC1A3 SLC2A1 SMARCB1 SOX10 SOX2 SOX3 SPATA7 SPRY4 STAT4 STUB1 SUOX TACR3
TBC1D24 TLR4 TP53 TREX1 TSC1 TTPA TTR TUBB2B TULP1 VHL VLDLR WDR11 WDR62 WDR81 ZFP90

Set: hemiplegia/hemiparesis
Loss of strength in the arm, leg, and sometimes face on one side of the body. Hemiplegia refers to a severe or complete loss of strength, whereas hemiparesis refers to a relatively mild loss of strength. (Human Phenotype Ontology, HP_0004374)
Link: http://compbio.charite.de/hpoweb/showterm?id=HP:0004374
